microRNA set: GGGGUGU
Species: Gallus gallus
Database: miEAA, miRBase Seed family mature

microRNAs (1):
- gga-miR-1708
